12446012-Table2
Mus musculus, Enrichr library GeneSigDB

Study: PMID:12446012
Set type: gene signatures transcribed from tables of published papers
Resource: https://pubmed.ncbi.nlm.nih.gov/22110038/

Genes (140):
- Abhd16a (abhydrolase domain containing 16A)
- AC130841.2
- Acod1 (aconitate decarboxylase 1)
- Acp5 (acid phosphatase 5, tartrate resistant)
- Adam8 (a disintegrin and metallopeptidase domain 8)
- Aoah (acyloxyacyl hydrolase)
- Apoc2 (apolipoprotein C2)
- Arg1 (arginase, liver)
- Arg2 (arginase type II)
- Btg1 (BTG anti-proliferation factor 1)
- Casp12 (caspase 12)
- Casp4 (caspase 4, apoptosis-related cysteine peptidase)
- Casp8 (caspase 8)
- Ccl12 (C-C motif chemokine ligand 12)
- Ccl2 (C-C motif chemokine ligand 2)
- Ccl5 (C-C motif chemokine ligand 5)
- Ccl6 (C-C motif chemokine ligand 6)
- Ccl7 (C-C motif chemokine ligand 7)
- Ccl9 (C-C motif chemokine ligand 9)
- Ccr1 (C-C motif chemokine receptor 1)
- Ccr2 (C-C motif chemokine receptor 2)
- Ccr5 (C-C motif chemokine receptor 5)
- Cd2 (CD2 antigen)
- Cd3d (CD3 antigen, delta polypeptide)
- Cd44 (CD44 antigen)
- Cd53 (CD53 antigen)
- Cd6 (CD6 antigen)
- Cebpb (CCAAT/enhancer binding protein beta)
- Clec4d (C-type lectin domain family 4, member d)
- Csf2ra (colony stimulating factor 2 receptor, alpha, low-affinity (granulocyte-macrophage))
- Csf2rb (colony stimulating factor 2 receptor, beta, low-affinity (granulocyte-macrophage))
- Csf2rb2 (colony stimulating factor 2 receptor, beta 2, low-affinity (granulocyte-macrophage))
- Ctsc (cathepsin C)
- Cxcl1 (C-X-C motif chemokine ligand 1)
- Cxcl10 (C-X-C motif chemokine ligand 10)
- Cxcl9 (C-X-C motif chemokine ligand 9)
- Cytip (cytohesin 1 interacting protein)
- Dab2 (disabled 2, mitogen-responsive phosphoprotein)
- Eif4ebp1 (eukaryotic translation initiation factor 4E binding protein 1)
- F10 (coagulation factor X)
- Fcgr1 (Fc receptor, IgG, high affinity I)
- Fcgr2b (Fc receptor, IgG, low affinity IIb)
- Fes (Fes proto-oncogene, tyrosine kinase)
- Fpr2 (formyl peptide receptor 2)
- Gbp2 (guanylate binding protein 2)
- Gch1 (GTP cyclohydrolase 1)
- Lilrb4b (leukocyte immunoglobulin-like receptor, subfamily B, member 4B)
- Gzmb (granzyme B)
- Gzmf (granzyme F)
- H2-Ab1 (histocompatibility 2, class II antigen A, beta 1)
- H2-DMb1 (histocompatibility 2, class II, locus Mb1)
- H2-DMb2 (histocompatibility 2, class II, locus Mb2)
- H2-T22 (histocompatibility 2, T region locus 22)
- H2-T23 (histocompatibility 2, T region locus 23)
- Hck (Hck proto-oncogene, Src family tyrosine kinase)
- Hcls1 (hematopoietic cell specific Lyn substrate 1)
- Hk2 (hexokinase 2)
- Hp (haptoglobin)
- Hpgd (hydroxyprostaglandin dehydrogenase 15 (NAD))
- Ifi204 (interferon activated gene 204)
- Ifit1 (interferon-induced protein with tetratricopeptide repeats 1)
- Ifit2 (interferon-induced protein with tetratricopeptide repeats 2)
- Ifit3 (interferon-induced protein with tetratricopeptide repeats 3)
- Iigp1 (interferon inducible GTPase 1)
- Ikbke (inhibitor of kappaB kinase epsilon)
- Il18bp (interleukin 18 binding protein)
- Il1a (interleukin 1 alpha)
- Il1b (interleukin 1 beta)
- Il1r2 (interleukin 1 receptor, type II)
- Il1rn (interleukin 1 receptor antagonist)
- Il4ra (interleukin 4 receptor, alpha)
- Il6 (interleukin 6)
- Il7r (interleukin 7 receptor)
- Inpp5d (inositol polyphosphate-5-phosphatase D)
- Irf1 (interferon regulatory factor 1)
- Irf7 (interferon regulatory factor 7)
- Irgm1 (immunity-related GTPase family M member 1)
- Irgm2 (immunity-related GTPase family M member 2)
- Isg15 (ISG15 ubiquitin-like modifier)
- Itgam (integrin alpha M)
- Junb (jun B proto-oncogene, AP-1 transcription factor subunit)
- Klra2 (killer cell lectin-like receptor, subfamily A, member 2)
- Lcp1 (lymphocyte cytosolic protein 1)
- Lcp2 (lymphocyte cytosolic protein 2)
- Lgals3 (lectin, galactose binding, soluble 3)
- Lilrb4a (leukocyte immunoglobulin-like receptor, subfamily B, member 4A)
- Lrrfip1 (leucine rich repeat (in FLII) interacting protein 1)
- Mmp12 (matrix metallopeptidase 12)
- Mmp8 (matrix metallopeptidase 8)
- Myd88 (myeloid differentiation primary response gene 88)
- Myo1f (myosin IF)
- Nampt (nicotinamide phosphoribosyltransferase)
- Napsa (napsin A aspartic peptidase)
- Ncf1 (neutrophil cytosolic factor 1)
- Ncf2 (neutrophil cytosolic factor 2)
- Ncf4 (neutrophil cytosolic factor 4)
- Nfatc1 (nuclear factor of activated T cells, cytoplasmic, calcineurin dependent 1)
- Nmi (N-myc (and STAT) interactor)
- Or2v1 (olfactory receptor family 2 subfamily V member 1)
- Pira6 (paired-Ig-like receptor A6)
- Lilra6 (leukocyte immunoglobulin-like receptor, subfamily A (with TM domain), member 6)
- Plaur (plasminogen activator, urokinase receptor)
- Plekho1 (pleckstrin homology domain containing O1)
- Psmb8 (proteasome (prosome, macropain) subunit, beta type 8 (large multifunctional peptidase 7))
- Psmb9 (proteasome (prosome, macropain) subunit, beta type 9 (large multifunctional peptidase 2))
- Ptpn1 (protein tyrosine phosphatase, non-receptor type 1)
- Pnp (purine-nucleoside phosphorylase)
- Ptpn22 (protein tyrosine phosphatase, non-receptor type 22 (lymphoid))
- Ptprc (protein tyrosine phosphatase receptor type C)
- Ptx3 (pentraxin related gene)
- Rab3d (RAB3D, member RAS oncogene family)
- S100a11 (S100 calcium binding protein A11)
- Saa2 (serum amyloid A 2)
- Saa3 (serum amyloid A 3)
- Samhd1 (SAM domain and HD domain, 1)
- Serpina3g (serine (or cysteine) peptidase inhibitor, clade A, member 3G)
- Serpine1 (serine (or cysteine) peptidase inhibitor, clade E, member 1)
- Sla (src-like adaptor)
- Slfn1 (schlafen 1)
- Slfn2 (schlafen 2)
- Socs1 (suppressor of cytokine signaling 1)
- Socs3 (suppressor of cytokine signaling 3)
- Spi1 (Spi-1 proto-oncogene)
- Spint1 (serine protease inhibitor, Kunitz type 1)
- Srgn (serglycin)
- Stat1 (signal transducer and activator of transcription 1)
- Stat6 (signal transducer and activator of transcription 6)
- Tap1 (transporter 1, ATP-binding cassette, sub-family B (MDR/TAP))
- Tap2 (transporter 2, ATP-binding cassette, sub-family B (MDR/TAP))
- Tcirg1 (T cell, immune regulator 1, ATPase, H+ transporting, lysosomal V0 protein A3)
- Tgfb1 (transforming growth factor, beta 1)
- Tgfbi (transforming growth factor, beta induced)
- Tgtp2 (T cell specific GTPase 2)
- Timp1 (tissue inhibitor of metalloproteinase 1)
- Tlr6 (toll-like receptor 6)
- Tnfrsf1b (tumor necrosis factor receptor superfamily, member 1b)
- Upp1 (uridine phosphorylase 1)
- Vav1 (vav guanine nucleotide exchange factor 1)
- Was (Wiskott-Aldrich syndrome)
- Zap70 (zeta-chain (TCR) associated protein kinase)
